# unspecified (part 10 of 13)

Organism: Danio rerio
Source: Alliance of Genome Resources curated wild-type expression
Aspect: zebrafish anatomy

Annotation with this anatomy term indicates that a structure was not specified by the author.

Genes expressed here, continued:
- dmap1: (Blastula:512-cell, RNA in situ); (Zygote:1-cell, RNA in situ); 32 more
- vti1b: (Blastula:1k-cell, RNA in situ); (Segmentation:1-4 somites, RNA in situ); 32 more
- grnas: (Adult, RNA in situ) PMID:16277664; (Larval:Day 5, RNA in situ) PMID:16277664
- mespaa: (Blastula:30%-epiboly, RNA in situ) PMID:10725246; (Segmentation:10-13 somites, RNA in situ) PMID:10725246; 9 more
- fmnl2b: (Blastula:Sphere, RNA in situ); (Cleavage:8-cell, RNA in situ); 32 more
- gdf11: (Cleavage:32-cell, RT-PCR) PMID:15886039; (Segmentation:10-13 somites, RT-PCR) PMID:15886039; 31 more
- im:7146852: (Cleavage:8-cell, RNA in situ); (Cleavage:64-cell, RNA in situ); 32 more
- im:6912061: (Segmentation:20-25 somites, RNA in situ); (Segmentation:26+ somites, RNA in situ); 32 more
- gfi1ab: (Segmentation:10-13 somites, RNA in situ) PMID:14678828; (Hatching:Long-pec, RNA in situ) PMID:14678828; 1 more
- ppib: (Pharyngula:Prim-5, RNA in situ); (Segmentation:26+ somites, RNA in situ); 1 more
- senp7b: (Blastula:256-cell, RNA in situ); (Gastrula:90%-epiboly, RNA in situ); 32 more
- tlc: (Gastrula:90%-epiboly, RNA in situ) PMID:12160744; (Gastrula:Bud, RNA in situ) PMID:12160744; 1 more
- ift56: (Segmentation:20-25 somites, RNA in situ); (Pharyngula:Prim-5, RNA in situ); 1 more
- abcg2c: (Segmentation:5-9 somites, RNA in situ); (Cleavage:64-cell, RNA in situ); 32 more
- camkvb: (Segmentation:14-19 somites, RNA in situ) PMID:16450396
- brd1a: (Cleavage:32-cell, RNA in situ); (Pharyngula:Prim-25, RNA in situ); 32 more
- im:7138073: (Cleavage:2-cell, RNA in situ); (Gastrula:50%-epiboly, RNA in situ); 32 more
- cyp1a: (Larval:Day 4, western) PMID:15322242; (Larval:Day 4, RNA in situ) PMID:15922010; 4 more
- txnipa: (Gastrula:Germ-ring, RNA in situ); (Gastrula:Shield, RNA in situ); 4 more
- txna: (Cleavage:8-cell, RNA in situ); (Cleavage:2-cell, RNA in situ); 32 more
- ciz1b: (Zygote:1-cell, RNA in situ); (Gastrula:Germ-ring, RNA in situ); 32 more
- rab5if: (Gastrula:Germ-ring, RNA in situ); (Pharyngula:Prim-25, RNA in situ); 32 more
- rab11ba (RAB11B, member RAS oncogene family, a): (Cleavage:32-cell, RNA in situ); (Blastula:Sphere, RNA in situ); 32 more
- crk: (Blastula:Sphere, RNA in situ); (Segmentation:1-4 somites, RNA in situ); 32 more
- serpine2: (Larval:Day 5, RNA in situ)
- tcea1: (Pharyngula:Prim-5, RNA in situ); (Hatching:Long-pec, RNA in situ); 32 more
- amt: (Blastula:Dome, RT-PCR) PMID:17703193
- lcorl: (Hatching:Pec-fin, RNA in situ); (Segmentation:20-25 somites, RNA in situ); 32 more
- id:ibd2182: (Segmentation:14-19 somites, RNA in situ)
- ompb: (Larval:Protruding-mouth, RNA in situ) PMID:11906521; (Adult, RNA in situ) PMID:11906521; 5 more
- tial1: (Segmentation:20-25 somites, RNA in situ); (Segmentation:14-19 somites, RNA in situ); 32 more
- chmp2a: (Blastula:Sphere, RNA in situ); (Gastrula:Bud, RNA in situ); 32 more
- im:7150256: (Gastrula:90%-epiboly, RNA in situ); (Segmentation:26+ somites, RNA in situ); 32 more
- hyi (hydroxypyruvate isomerase): (Pharyngula:Prim-5, RNA in situ); (Cleavage:4-cell, RNA in situ); 32 more
- serhl: (Segmentation:1-4 somites, RNA in situ); (Segmentation:14-19 somites, RNA in situ); 32 more
- cops8 (COP9 signalosome subunit 8): (Segmentation:5-9 somites, RNA in situ); (Blastula:256-cell, RNA in situ); 32 more
- lurap1l: (Pharyngula:High-pec, RNA in situ); (Hatching:Long-pec, RNA in situ)
- cyp17a1: (Adult, northern) PMID:14697311; (Adult, RT-PCR) PMID:14697311
- phox2bb: (Hatching:Long-pec, RNA in situ) PMID:16499899
- ociad1: (Segmentation:26+ somites, RNA in situ); (Blastula:Dome, RNA in situ); 32 more
- usp14: (Cleavage:2-cell, RNA in situ); (Segmentation:20-25 somites, RNA in situ); 32 more
- rab13: (Gastrula:75%-epiboly, RNA in situ); (Gastrula:Shield, RNA in situ); 6 more
- ptenb: (Pharyngula:Prim-25, RNA in situ) PMID:16193492
- scube2: (Gastrula:75%-epiboly, RNA in situ) PMID:15753045; (Cleavage:64-cell, RNA in situ) PMID:15753045; 2 more
- hnf1a (HNF1 homeobox a): (Pharyngula:Prim-25, RT-PCR) PMID:15302404; (Hatching:Long-pec, RNA in situ) PMID:15302404; 11 more
- etf1b: (Blastula:256-cell, RNA in situ); (Blastula:Oblong, RNA in situ); 32 more
- atad5a: (Cleavage:16-cell, RNA in situ); (Hatching:Long-pec, RNA in situ); 32 more
- kif7: (Segmentation:10-13 somites, RNA in situ) PMID:15647323
- krt91: (Segmentation:1-4 somites, RNA in situ); (Segmentation:26+ somites, RNA in situ); 10 more
- nnr: (Pharyngula:Prim-5, RNA in situ) PMID:15961062
- nr2f5: (Segmentation:10-13 somites, RNA in situ) PMID:8467797; (Segmentation:5-9 somites, RNA in situ) PMID:8467797; 4 more
- hs2st1a: (Segmentation:1-4 somites, RNA in situ); (Cleavage:16-cell, RNA in situ); 32 more
- kdm7ab: (Gastrula:90%-epiboly, RNA in situ); (Hatching:Long-pec, RNA in situ); 32 more
- nme7: (Cleavage:32-cell, RNA in situ); (Blastula:1k-cell, RNA in situ); 32 more
- sfxn4: (Blastula:30%-epiboly, RNA in situ); (Gastrula:90%-epiboly, RNA in situ); 32 more
- notch2 (notch receptor 2): (Segmentation:10-13 somites, RNA in situ) PMID:12782624; (Segmentation:14-19 somites, RNA in situ) PMID:15023930; 1 more
- igf2a: (Pharyngula:Prim-5, RT-PCR) PMID:15644436; (Gastrula:Bud, RT-PCR) PMID:15042708; 4 more
- ptprna: (Gastrula:90%-epiboly, RNA in situ) PMID:11206415; (Segmentation:1-4 somites, RNA in situ) PMID:11206415; 5 more
- sb:cb55: (Pharyngula:Prim-15, RNA in situ); (Pharyngula:Prim-25, RNA in situ)
- abt1: (Blastula:256-cell, RNA in situ); (Blastula:1k-cell, RNA in situ); 32 more
- arfrp1: (Blastula:High, RNA in situ); (Blastula:Dome, RNA in situ); 32 more
- tgm1: (Adult, RNA in situ) PMID:24415949
- exosc2: (Cleavage:8-cell, RNA in situ); (Blastula:High, RNA in situ); 32 more
- im:6909591: (Hatching:Pec-fin, RNA in situ); (Blastula:30%-epiboly, RNA in situ); 32 more
- wdfy2: (Segmentation:14-19 somites, RNA in situ); (Pharyngula:Prim-25, RNA in situ); 32 more
- xpnpep3 (X-prolyl aminopeptidase 3, mitochondrial): (Segmentation:10-13 somites, RNA in situ); (Hatching:Pec-fin, RNA in situ); 32 more
- tgfbi: (Gastrula:Bud, northern) PMID:12799080; (Segmentation:1-4 somites, RNA in situ) PMID:12799080; 12 more
- haus2: (Segmentation:1-4 somites, RNA in situ); (Gastrula:Bud, RNA in situ); 32 more
- exosc3: (Cleavage:2-cell, RNA in situ); (Pharyngula:Prim-5, RNA in situ); 32 more
- ddit4: (Pharyngula:Prim-25, RNA in situ); (Hatching:Long-pec, RNA in situ); 2 more
- im:7150721: (Pharyngula:Prim-5, RNA in situ); (Hatching:Pec-fin, RNA in situ); 32 more
- smc1al: (Cleavage:32-cell, RNA in situ); (Cleavage:16-cell, RNA in situ); 32 more
- ptgis: (Larval:Day 5, RT-PCR) PMID:17000094; (Segmentation:5-9 somites, RT-PCR) PMID:17000094; 17 more
- ctbp1l: (Blastula:Sphere, RNA in situ); (Gastrula:Shield, RNA in situ); 32 more
- msna (moesin a): (Segmentation:1-4 somites, RNA in situ); (Segmentation:10-13 somites, RNA in situ); 1 more
- orc3 (origin recognition complex, subunit 3): (Pharyngula:Prim-25, RNA in situ); (Gastrula:Shield, RNA in situ); 32 more
- bco1 (beta-carotene oxygenase 1): (Pharyngula:Prim-5, western) PMID:12668631; (Hatching:Long-pec, RNA in situ) PMID:12668631; 9 more
- nrxn3a (neurexin 3a): (Pharyngula:High-pec, RNA in situ); (Segmentation:10-13 somites, RNA in situ); 32 more
- im:7152047: (Blastula:256-cell, RNA in situ); (Pharyngula:High-pec, RNA in situ); 32 more
- im:7141120: (Pharyngula:Prim-25, RNA in situ); (Segmentation:26+ somites, RNA in situ); 32 more
- ifrd2 (interferon related developmental regulator 2): (Gastrula:Bud, RNA in situ); (Gastrula:75%-epiboly, RNA in situ); 4 more
- dusp22a: (Segmentation:20-25 somites, RNA in situ); (Cleavage:64-cell, RNA in situ); 32 more
- polr3c: (Blastula:Sphere, RNA in situ); (Blastula:128-cell, RNA in situ); 32 more
- im:7145497: (Cleavage:16-cell, RNA in situ); (Blastula:Oblong, RNA in situ); 32 more
- drap1: (Segmentation:10-13 somites, RNA in situ); (Gastrula:Shield, RNA in situ); 32 more
- plaat1: (Cleavage:8-cell, RNA in situ); (Segmentation:10-13 somites, RNA in situ); 32 more
- im:7138527: (Segmentation:1-4 somites, RNA in situ); (Cleavage:64-cell, RNA in situ); 32 more
- cdk2 (cyclin dependent kinase 2): (Segmentation:5-9 somites, RNA in situ); (Gastrula:Germ-ring, RNA in situ); 11 more
- gch2: (Larval:Days 21-29, RNA in situ) PMID:10862741; (Pharyngula:Prim-5, RNA in situ) PMID:14534133; 2 more
- pitpnbl: (Blastula:256-cell, RNA in situ); (Pharyngula:High-pec, RNA in situ); 32 more
- fam219aa (family with sequence similarity 219 member Aa): (Pharyngula:Prim-5, RNA in situ); (Cleavage:2-cell, RNA in situ); 32 more
- zgc:113229: (Gastrula:90%-epiboly, RNA in situ); (Blastula:128-cell, RNA in situ); 32 more
- pithd1: (Cleavage:4-cell, RNA in situ); (Segmentation:5-9 somites, RNA in situ); 32 more
- pdxdc1: (Segmentation:26+ somites, RNA in situ); (Pharyngula:Prim-5, RNA in situ); 1 more
- nr1h3: (Cleavage:32-cell, RNA in situ); (Hatching:Long-pec, RNA in situ); 32 more
- rhoab: (Cleavage:4-cell, RNA in situ) PMID:16019189; (Cleavage:4-cell, RNA in situ); 35 more
- gnat1: (Larval:Protruding-mouth, RNA in situ) PMID:15081370; (Segmentation:20-25 somites, RNA in situ); 7 more
- rab30: (Blastula:128-cell, RNA in situ); (Gastrula:Germ-ring, RNA in situ); 32 more
- mdm2: (Pharyngula:Prim-5, RT-PCR) PMID:17081288; (Larval:Day 4, RT-PCR) PMID:16322560; 4 more
- her4.1: (Pharyngula:Prim-5, RNA in situ) PMID:17389390
- tomm20a: (Gastrula:Bud, RNA in situ); (Gastrula:Germ-ring, RNA in situ); 4 more
- fbxo30a: (Cleavage:2-cell, RNA in situ); (Segmentation:5-9 somites, RNA in situ); 32 more
- fkbp5: (Cleavage:64-cell, RNA in situ); (Segmentation:5-9 somites, RNA in situ); 32 more
- brk1: (Blastula:256-cell, RNA in situ); (Cleavage:2-cell, RNA in situ); 32 more
- anp32e: (Cleavage:32-cell, RNA in situ); (Blastula:30%-epiboly, RNA in situ); 32 more
- zgc:136410: (Hatching:Long-pec, RNA in situ); (Pharyngula:High-pec, RNA in situ)
- dnajc5ga: (Blastula:Sphere, RNA in situ); (Gastrula:75%-epiboly, RNA in situ); 32 more
- adgrf3b: (Blastula:1k-cell, RNA in situ); (Cleavage:2-cell, RNA in situ); 32 more
- gnrh2: (Larval:Protruding-mouth, RNA in situ) PMID:17604726; (Pharyngula:Prim-25, RNA in situ) PMID:14678830; 2 more
- slc2a1a: (Larval:Days 7-13, RNA in situ) PMID:19304954
- mapk3: (Segmentation:14-19 somites, RNA in situ); (Segmentation:20-25 somites, RNA in situ); 32 more
- rbm12bb (RNA binding motif protein 12Bb): (Cleavage:16-cell, RNA in situ); (Segmentation:20-25 somites, RNA in situ); 32 more
- coxfa4b: (Larval:Days 7-13, RNA in situ) PMID:19304954; (Pharyngula:Prim-5, RNA in situ) PMID:19304954
- slc31a2: (Pharyngula:Prim-5, RNA in situ); (Segmentation:26+ somites, RNA in situ); 5 more
- tpd52l2b: (Blastula:128-cell, RNA in situ); (Pharyngula:Prim-25, RNA in situ); 32 more
- dharma: (Blastula:Sphere, RNA in situ) PMID:11493559; (Blastula:Sphere, RNA in situ) PMID:15110047; 18 more
- crabp2a: (Adult, northern) PMID:12853146; (Pharyngula:Prim-5, northern) PMID:12853146; 5 more
- bmp7a: (Pharyngula:Prim-5, RNA in situ) PMID:11578872; (Pharyngula:Prim-5, RNA in situ) PMID:15572152; 13 more
- lmtk2: (Segmentation:14-19 somites, RNA in situ); (Blastula:512-cell, RNA in situ); 32 more
- vapa: (Pharyngula:Prim-5, RNA in situ); (Blastula:128-cell, RNA in situ); 32 more
- dand5: (Segmentation:5-9 somites, RNA in situ) PMID:15084459; (Segmentation:10-13 somites, RNA in situ) PMID:16399798; 2 more
- cct4: (Gastrula:Shield, RNA in situ); (Cleavage:2-cell, RNA in situ); 32 more
- wu:fq39c09: (Larval:Day 5, RNA in situ)
- elavl1b: (Cleavage:4-cell, RNA in situ); (Pharyngula:Prim-5, RNA in situ); 32 more
- sap18: (Pharyngula:Prim-15, RNA in situ); (Blastula:Dome, RNA in situ); 32 more
- noazfp: (Gastrula:Shield, RNA in situ); (Segmentation:10-13 somites, RNA in situ); 32 more
- hnf4a: (Pharyngula:Prim-5, RNA in situ); (Segmentation:14-19 somites, RNA in situ); 1 more
- mif4gda: (Cleavage:16-cell, RNA in situ); (Segmentation:20-25 somites, RNA in situ); 32 more
- ube2ia: (Blastula:Dome, RNA in situ); (Pharyngula:Prim-25, RNA in situ); 32 more
- prc1b: (Blastula:Sphere, RNA in situ); (Cleavage:32-cell, RNA in situ); 32 more
- trim35-27: (Gastrula:50%-epiboly, RNA in situ); (Pharyngula:Prim-15, RNA in situ); 32 more
- rbm39a: (Segmentation:20-25 somites, RNA in situ); (Cleavage:64-cell, RNA in situ); 32 more
- foxi3a: (Larval:Day 4, RNA in situ) PMID:14579370; (Hatching:Long-pec, RNA in situ) PMID:14579370; 6 more
- im:7139070: (Cleavage:2-cell, RNA in situ); (Blastula:1k-cell, RNA in situ); 32 more
- sv2bb: (Larval:Day 5, RNA in situ)
- kif20bb: (Gastrula:Germ-ring, RNA in situ); (Gastrula:Shield, RNA in situ); 4 more
- ppt2a.1: (Cleavage:16-cell, RNA in situ); (Cleavage:2-cell, RNA in situ); 32 more
- ssr4: (Segmentation:20-25 somites, RNA in situ); (Segmentation:26+ somites, RNA in situ); 1 more
- cbx3a: (Cleavage:32-cell, RNA in situ); (Segmentation:14-19 somites, RNA in situ); 32 more
- golga4: (Gastrula:50%-epiboly, RNA in situ); (Hatching:Pec-fin, RNA in situ); 32 more
- im:7138811: (Gastrula:Germ-ring, RNA in situ); (Cleavage:64-cell, RNA in situ); 32 more
- gpatch4: (Blastula:256-cell, RNA in situ); (Zygote:1-cell, RNA in situ); 32 more
- pax6a: (Pharyngula:Prim-5, RNA in situ) PMID:12900450; (Pharyngula:Prim-5, RNA in situ) PMID:12843251; 22 more
- atpaf2: (Blastula:512-cell, RNA in situ); (Zygote:1-cell, RNA in situ); 32 more
- snapc3: (Cleavage:64-cell, RNA in situ); (Gastrula:Shield, RNA in situ); 32 more
- vtg3 (vitellogenin 3, phosvitinless): (Pharyngula:Prim-5, RNA in situ); (Segmentation:26+ somites, RNA in situ); 4 more
- gnb1b: (Larval:Protruding-mouth, RNA in situ); (Hatching:Long-pec, RNA in situ); 1 more
- ppip5k2 (diphosphoinositol pentakisphosphate kinase 2): (Gastrula:Bud, RNA in situ); (Blastula:Sphere, RNA in situ); 32 more
- cyp2k18: (Cleavage:64-cell, RNA in situ); (Gastrula:Bud, RNA in situ); 32 more
- im:7144930: (Segmentation:26+ somites, RNA in situ); (Gastrula:90%-epiboly, RNA in situ); 32 more
- pwp2h: (Gastrula:Bud, RNA in situ); (Gastrula:Germ-ring, RNA in situ); 4 more
- gosr2: (Hatching:Pec-fin, RNA in situ); (Gastrula:90%-epiboly, RNA in situ); 32 more
- pcdh1a6: (Gastrula:Germ-ring, immunohistochemistry) PMID:18602383; (Gastrula:Bud, immunohistochemistry) PMID:18602383; 42 more
- raraa: (Segmentation:14-19 somites, RNA in situ); (Gastrula:Shield, RNA in situ); 11 more
- rarab: (Gastrula:Germ-ring, RNA in situ); (Gastrula:Bud, RNA in situ); 5 more
- ccnt2a: (Cleavage:8-cell, RNA in situ); (Blastula:512-cell, RNA in situ); 32 more
- psma2a: (Segmentation:10-13 somites, RNA in situ); (Blastula:Sphere, RNA in situ); 32 more
- tnfaip1: (Segmentation:1-4 somites, RNA in situ); (Cleavage:32-cell, RNA in situ); 32 more
- rps27.2: (Gastrula:Germ-ring, RNA in situ); (Pharyngula:Prim-5, RNA in situ); 32 more
- crlf3: (Blastula:30%-epiboly, RNA in situ); (Gastrula:90%-epiboly, RNA in situ); 32 more
- rpl36: (Pharyngula:Prim-15, RNA in situ); (Blastula:1k-cell, RNA in situ); 33 more
- notch1b: (Segmentation:14-19 somites, RNA in situ) PMID:15023930; (Adult, RNA in situ) PMID:12909711
- uqcrfs1: (Zygote:1-cell, RNA in situ); (Segmentation:20-25 somites, RNA in situ); 32 more
- dlx2a: (Segmentation:20-25 somites, RNA in situ); (Segmentation:20-25 somites, RNA in situ) PMID:17024299; 44 more
- faua: (Cleavage:2-cell, RNA in situ); (Segmentation:14-19 somites, RNA in situ); 32 more
- tnr: (Adult, western) PMID:15234343
- rgl2: (Blastula:High, RNA in situ); (Segmentation:20-25 somites, RNA in situ); 32 more
- cebpb: (Hatching:Long-pec, RNA in situ) PMID:16699180; (Larval:Protruding-mouth, western) PMID:16699180; 2 more
- col18a1a: (Segmentation:5-9 somites, RNA in situ) PMID:12799084; (Segmentation:20-25 somites, RNA in situ) PMID:12799084; 5 more
- he1.1 (hatching enzyme 1, tandem duplicate 1): (Larval:Protruding-mouth, RNA in situ)
- bet1: (Pharyngula:High-pec, RNA in situ); (Blastula:256-cell, RNA in situ); 32 more
- msrab: (Segmentation:14-19 somites, RNA in situ); (Hatching:Long-pec, RNA in situ); 32 more
- zgc:77938: (Pharyngula:Prim-15, RNA in situ); (Pharyngula:Prim-25, RNA in situ)
- nap1l4b: (Segmentation:1-4 somites, RNA in situ); (Gastrula:Germ-ring, RNA in situ); 32 more
- cntn1b: (Hatching:Pec-fin, RT-PCR) PMID:15691716; (Pharyngula:Prim-25, RT-PCR) PMID:15691716; 9 more
- exosc4: (Gastrula:Germ-ring, RNA in situ); (Gastrula:Shield, RNA in situ); 4 more
- syt13 (synaptotagmin XIII): (Zygote:1-cell, RT-PCR) PMID:22722342; (Gastrula:Shield, RT-PCR) PMID:22722342; 2 more
- ranbp9: (Segmentation:20-25 somites, RNA in situ); (Segmentation:26+ somites, RNA in situ); 5 more
- im:7145411: (Pharyngula:Prim-15, RNA in situ); (Segmentation:20-25 somites, RNA in situ); 32 more
- im:7144219: (Gastrula:75%-epiboly, RNA in situ); (Cleavage:32-cell, RNA in situ); 32 more
- etv4: (Gastrula:Germ-ring, RNA in situ) PMID:16775002; (Segmentation:1-4 somites, RNA in situ) PMID:19425111; 5 more
- hnf1ba: (Hatching:Pec-fin, RT-PCR) PMID:15302404; (Blastula:128-cell, RT-PCR) PMID:15302404; 23 more
- creb3l3l: (Gastrula:90%-epiboly, RNA in situ); (Gastrula:75%-epiboly, RNA in situ); 5 more
- kpna5: (Blastula:512-cell, RNA in situ); (Gastrula:75%-epiboly, RNA in situ); 32 more
- arpp21: (Pharyngula:High-pec, RNA in situ); (Pharyngula:Prim-15, RNA in situ); 2 more
- poc1b (POC1 centriolar protein B): (Segmentation:5-9 somites, RNA in situ); (Pharyngula:Prim-15, RNA in situ); 32 more
- pkp1b: (Segmentation:14-19 somites, RNA in situ); (Segmentation:1-4 somites, RNA in situ); 2 more
- cdc5l: (Cleavage:64-cell, RNA in situ); (Pharyngula:Prim-25, RNA in situ); 32 more
- cdk8: (Hatching:Long-pec, RNA in situ); (Gastrula:Bud, northern) PMID:12031503; 43 more
- bbs2: (Gastrula:50%-epiboly, RNA in situ); (Pharyngula:Prim-25, RNA in situ); 13 more
- tia1: (Cleavage:64-cell, RNA in situ); (Gastrula:90%-epiboly, RNA in situ); 32 more
- asah2: (Adult, western) PMID:15271994
- crybb2 (crystallin, beta B2): (Adult, mass spec) PMID:18449354
- wdr45b: (Blastula:128-cell, RNA in situ); (Cleavage:32-cell, RNA in situ); 32 more
- si:ch1073-184j22.2: (Pharyngula:Prim-15, RNA in situ); (Pharyngula:Prim-25, RNA in situ)
- im:7139425: (Cleavage:2-cell, RNA in situ); (Cleavage:4-cell, RNA in situ); 32 more
- ccdc124 (coiled-coil domain containing 124): (Blastula:Sphere, RNA in situ); (Blastula:30%-epiboly, RNA in situ); 32 more
- thop1: (Gastrula:75%-epiboly, RNA in situ); (Pharyngula:Prim-5, RNA in situ); 32 more
- cldne (claudin e): (Cleavage:2-cell, RNA in situ); (Segmentation:5-9 somites, RNA in situ); 3 more
- galnt2: (Cleavage:64-cell, RNA in situ); (Cleavage:4-cell, RNA in situ); 32 more
- prpf4ba: (Zygote:1-cell, RNA in situ); (Gastrula:Bud, RNA in situ); 32 more
- fbln1: (Pharyngula:Prim-5, RNA in situ) PMID:27747431; (Gastrula:Bud, RNA in situ) PMID:27747431; 7 more
- krt5: (Pharyngula:Prim-25, RNA in situ); (Pharyngula:Prim-15, RNA in situ); 5 more
- hdac8 (histone deacetylase 8): (Segmentation:14-19 somites, RNA in situ); (Hatching:Pec-fin, RNA in situ); 32 more
- nisch: (Segmentation:26+ somites, RNA in situ); (Segmentation:14-19 somites, RNA in situ); 6 more
- usp25: (Segmentation:5-9 somites, RNA in situ); (Blastula:128-cell, RNA in situ); 32 more
- znf143b: (Pharyngula:Prim-15, RNA in situ); (Gastrula:90%-epiboly, RNA in situ); 32 more
- actb1: (Cleavage:16-cell, RT-PCR) PMID:12972000; (Blastula:Sphere, RT-PCR) PMID:12972000; 52 more
- panx1a: (Segmentation:26+ somites, RNA in situ); (Blastula:512-cell, RNA in situ); 32 more
- im:7141374 (im:7141374): (Gastrula:75%-epiboly, RNA in situ); (Segmentation:1-4 somites, RNA in situ); 32 more
- zgc:113337: (Pharyngula:Prim-15, RNA in situ); (Larval:Day 5, RNA in situ); 1 more
- gpkow: (Hatching:Pec-fin, RNA in situ); (Blastula:256-cell, RNA in situ); 32 more
- dnajb12a: (Cleavage:64-cell, RNA in situ); (Gastrula:Shield, RNA in situ); 32 more
- uso1: (Pharyngula:Prim-15, RNA in situ); (Pharyngula:Prim-25, RNA in situ); 5 more
- kctd12.1: (Larval:Day 4, RNA in situ) PMID:12571098; (Pharyngula:Prim-25, RNA in situ) PMID:12571098; 2 more
- gsta.1: (Segmentation:14-19 somites, RNA in situ)
- tll1: (Gastrula:90%-epiboly, RNA in situ) PMID:9395394; (Pharyngula:Prim-5, RNA in situ) PMID:9395394; 3 more
- ccdc3b: (Pharyngula:Prim-5, RNA in situ); (Segmentation:26+ somites, RNA in situ); 1 more
- elavl3: (Segmentation:1-4 somites, RNA in situ) PMID:12890499; (Pharyngula:Prim-5, immunohistochemistry) PMID:14579383; 4 more
- snx33: (Gastrula:75%-epiboly, RNA in situ); (Cleavage:16-cell, RNA in situ); 32 more
- anxa2a: (Gastrula:90%-epiboly, RNA in situ) PMID:12799347; (Pharyngula:Prim-5, RNA in situ) PMID:12799347; 1 more
- s1pr4: (Blastula:1k-cell, RNA in situ); (Gastrula:75%-epiboly, RNA in situ); 32 more
- emc2 (ER membrane protein complex subunit 2): (Gastrula:Germ-ring, RNA in situ); (Blastula:Oblong, RNA in situ); 32 more
- lrp1aa: (Cleavage:32-cell, RNA in situ); (Gastrula:Germ-ring, RNA in situ); 33 more
- zgc:162975: (Segmentation:20-25 somites, RNA in situ); (Blastula:1k-cell, RNA in situ); 32 more
- gata4: (Pharyngula:Prim-5, RNA in situ) PMID:20044811; (Segmentation:5-9 somites, RNA in situ) PMID:10656766; 3 more
- ncf1: (Segmentation:14-19 somites, RT-PCR) PMID:15937927
- fis1: (Blastula:Sphere, RNA in situ); (Pharyngula:Prim-25, RNA in situ); 32 more
- ssrp1b: (Blastula:1k-cell, RNA in situ); (Pharyngula:Prim-5, RNA in situ); 33 more
- pax8: (Segmentation:1-4 somites, RNA in situ) PMID:15188428; (Segmentation:1-4 somites, RNA in situ) PMID:11437442; 13 more
- igf1rb: (Pharyngula:Prim-5, RT-PCR) PMID:12062897; (Pharyngula:Prim-5, RT-PCR); 24 more
- unc50: (Segmentation:5-9 somites, RNA in situ); (Pharyngula:Prim-5, RNA in situ); 32 more
- st3gal3b: (Gastrula:Bud, RNA in situ); (Segmentation:5-9 somites, RNA in situ); 32 more
- slc25a3b: (Blastula:Dome, RNA in situ); (Blastula:128-cell, RNA in situ); 32 more
- chodl: (Segmentation:10-13 somites, RNA in situ); (Segmentation:1-4 somites, RNA in situ); 1 more
- sft2d1: (Blastula:Oblong, RNA in situ); (Gastrula:Germ-ring, RNA in situ); 32 more
- rai14: (Gastrula:Bud, RNA in situ); (Cleavage:4-cell, RNA in situ); 32 more
- desma: (Gastrula:Shield, RNA in situ); (Gastrula:Bud, RT-PCR) PMID:15042708; 11 more
- rwdd4: (Pharyngula:Prim-15, RNA in situ); (Pharyngula:Prim-25, RNA in situ); 2 more
- faf1: (Zygote:1-cell, RNA in situ); (Gastrula:90%-epiboly, RNA in situ); 32 more
- tbx6: (Gastrula:Shield, RNA in situ) PMID:16216234; (Segmentation:10-13 somites, RNA in situ) PMID:14550536; 1 more
- im:7138742: (Blastula:Sphere, RNA in situ); (Cleavage:64-cell, RNA in situ); 32 more
- psmd4b: (Gastrula:Bud, RNA in situ); (Gastrula:Germ-ring, RNA in situ); 32 more
- tmem178bb: (Blastula:256-cell, RNA in situ); (Segmentation:5-9 somites, RNA in situ); 32 more
- npl (N-acetylneuraminate pyruvate lyase (dihydrodipicolinate synthase)): (Hatching:Long-pec, RNA in situ); (Pharyngula:High-pec, RNA in situ)
- tm9sf3: (Cleavage:32-cell, RNA in situ); (Blastula:1k-cell, RNA in situ); 32 more
- crybb3: (Adult, mass spec) PMID:18449354
- fhit: (Segmentation:1-4 somites, RNA in situ); (Blastula:256-cell, RNA in situ); 32 more
- prom1b: (Adult, RNA in situ) PMID:20503380
- eif3ea: (Segmentation:20-25 somites, RNA in situ); (Gastrula:Bud, RNA in situ); 16 more
- im:7146724 (im:7146724): (Gastrula:Shield, RNA in situ); (Blastula:1k-cell, RNA in situ); 32 more
- im:7147808: (Blastula:Sphere, RNA in situ); (Segmentation:26+ somites, RNA in situ); 32 more
- mettl26: (Gastrula:90%-epiboly, RNA in situ); (Segmentation:10-13 somites, RNA in situ); 32 more
- pdhb: (Pharyngula:Prim-15, RNA in situ); (Pharyngula:Prim-25, RNA in situ)
- pgls: (Blastula:1k-cell, RNA in situ); (Segmentation:20-25 somites, RNA in situ); 32 more
- marcksb: (Pharyngula:Prim-25, RNA in situ); (Blastula:128-cell, RNA in situ); 32 more
- cul5a: (Pharyngula:Prim-15, RNA in situ); (Segmentation:26+ somites, RNA in situ); 32 more
- si:ch73-204p21.2: (Gastrula:50%-epiboly, RNA in situ); (Cleavage:8-cell, RNA in situ); 32 more
- pdcd5: (Cleavage:4-cell, RNA in situ); (Segmentation:14-19 somites, RNA in situ); 32 more
- apoa4b.2 (apolipoprotein A4 b, tandem duplicate 2): (Larval:Day 5, RNA in situ)
- en2b (engrailed homeobox 2b): (Segmentation:5-9 somites, RNA in situ) PMID:15042707; (Segmentation:10-13 somites, RNA in situ) PMID:11861475; 5 more
- snx22: (Blastula:High, RNA in situ); (Hatching:Pec-fin, RNA in situ); 32 more
- id:ibd5027: (Segmentation:5-9 somites, RNA in situ)
- im:7149385: (Gastrula:50%-epiboly, RNA in situ); (Segmentation:14-19 somites, RNA in situ); 32 more
- pum2: (Gastrula:Shield, RT-PCR) PMID:22722342
- mxa: (Larval:Days 7-13, RT-PCR) PMID:17400579; (Larval:Days 7-13, RT-PCR) PMID:16007375
- shroom4: (Blastula:High, RNA in situ); (Blastula:Sphere, RNA in situ); 32 more
- clic3: (Gastrula:Germ-ring, RNA in situ); (Gastrula:75%-epiboly, RNA in situ); 32 more
- ppil2: (Segmentation:1-4 somites, RNA in situ); (Blastula:1k-cell, RNA in situ); 32 more
- mak: (Segmentation:26+ somites, RNA in situ); (Pharyngula:Prim-15, RNA in situ); 4 more
- im:7153393: (Cleavage:4-cell, RNA in situ); (Blastula:1k-cell, RNA in situ); 32 more
- srla (sarcalumenin a): (Blastula:128-cell, RNA in situ); (Blastula:512-cell, RNA in situ); 32 more
- ywhabb (tyrosine 3-monooxygenase/tryptophan 5-monooxygenase activation protein, beta polypeptide b): (Pharyngula:Prim-5, RNA in situ); (Blastula:Oblong, RNA in situ); 32 more
- dennd5b: (Pharyngula:Prim-5, RNA in situ)
- snapc5: (Blastula:512-cell, RNA in situ); (Gastrula:Bud, RNA in situ); 32 more
- cox15: (Blastula:128-cell, RNA in situ); (Zygote:1-cell, RNA in situ); 32 more
- btg4: (Cleavage:2-cell, RNA in situ); (Pharyngula:Prim-25, RNA in situ); 32 more
- slc31a1: (Segmentation:14-19 somites, RNA in situ) PMID:15019990; (Zygote:1-cell, RT-PCR) PMID:15019990; 8 more
- im:7139938: (Blastula:Sphere, RNA in situ); (Cleavage:2-cell, RNA in situ); 32 more
- hmx1: (Gastrula:90%-epiboly, RNA in situ); (Segmentation:10-13 somites, RNA in situ); 32 more
- hirip3: (Blastula:High, RNA in situ); (Cleavage:2-cell, RNA in situ); 32 more
- gpat3: (Cleavage:2-cell, RNA in situ); (Segmentation:26+ somites, RNA in situ); 32 more
- im:7152557: (Gastrula:75%-epiboly, RNA in situ); (Gastrula:Bud, RNA in situ); 10 more
- oaz1a: (Segmentation:26+ somites, RNA in situ); (Cleavage:8-cell, RNA in situ); 32 more
- msh6: (Segmentation:5-9 somites, RT-PCR) PMID:12945748; (Pharyngula:Prim-25, RT-PCR) PMID:12945748; 6 more
- znf511: (Segmentation:5-9 somites, RNA in situ); (Blastula:1k-cell, RNA in situ); 32 more
- ppt1 (palmitoyl-protein thioesterase 1 (ceroid-lipofuscinosis, neuronal 1, infantile)): (Segmentation:14-19 somites, RNA in situ); (Hatching:Pec-fin, RNA in situ); 32 more
- upp1 (uridine phosphorylase 1): (Gastrula:50%-epiboly, RNA in situ); (Cleavage:4-cell, RNA in situ); 32 more
- nutf2l: (Segmentation:5-9 somites, RNA in situ); (Gastrula:Bud, RNA in situ); 7 more
- smarca4a: (Blastula:256-cell, RNA in situ); (Blastula:128-cell, RNA in situ); 32 more
- ist1: (Blastula:Dome, RNA in situ); (Pharyngula:Prim-25, RNA in situ); 32 more
- cbx1a: (Blastula:256-cell, RNA in situ); (Segmentation:5-9 somites, RNA in situ); 32 more
- smc3: (Segmentation:1-4 somites, RT-PCR) PMID:17081288; (Pharyngula:Prim-25, RNA in situ); 67 more
- eloa: (Segmentation:20-25 somites, RNA in situ); (Segmentation:5-9 somites, RNA in situ); 32 more
- igfbp1a: (Hatching:Long-pec, RNA in situ) PMID:15644436; (Larval:Day 4, RT-PCR) PMID:15644436; 7 more
- nots: (Adult, northern) PMID:11137292; (Adult, northern) PMID:12354659; 1 more
- nsmce1: (Blastula:Sphere, RNA in situ); (Blastula:Dome, RNA in situ); 32 more
- mbpa: (Pharyngula:Prim-25, RNA in situ); (Hatching:Long-pec, RNA in situ); 1 more
- il17rd: (Cleavage:32-cell, RNA in situ) PMID:15151985; (Segmentation:5-9 somites, RNA in situ) PMID:15151985; 2 more
- im:7149393 (im:7149393): (Blastula:30%-epiboly, RNA in situ); (Hatching:Long-pec, RNA in situ); 32 more
- ela2l: (Larval:Days 7-13, northern) PMID:15108321; (Larval:Day 5, northern) PMID:15108321; 5 more
- fam91a1: (Segmentation:26+ somites, RNA in situ); (Segmentation:5-9 somites, RNA in situ); 32 more
- tle3b: (Blastula:1k-cell, cDNA clone) PMID:27747413; (Segmentation:10-13 somites, RNA in situ) PMID:27747413; 54 more
- ism1 (isthmin 1): (Gastrula:Shield, RNA in situ) PMID:15797017
- twist1a: (Gastrula:Shield, RNA in situ) PMID:17685477; (Gastrula:Bud, RNA in situ); 1 more
- smyd2a: (Segmentation:5-9 somites, RNA in situ); (Cleavage:16-cell, RNA in situ); 32 more
- srp54: (Pharyngula:High-pec, RNA in situ); (Segmentation:10-13 somites, RNA in situ); 32 more
- gli2a: (Pharyngula:Prim-15, RNA in situ) PMID:10049354; (Gastrula:75%-epiboly, RNA in situ) PMID:11428131; 12 more
- pip4k2ca: (Gastrula:Bud, RNA in situ); (Segmentation:14-19 somites, RNA in situ); 5 more
- sp7: (Pharyngula:Prim-25, RNA in situ); (Hatching:Long-pec, RNA in situ); 6 more
- rmc1: (Cleavage:64-cell, RNA in situ); (Blastula:Sphere, RNA in situ); 32 more
- im:7143173: (Blastula:Oblong, RNA in situ); (Segmentation:1-4 somites, RNA in situ); 32 more
- arnt2: (Hatching:Long-pec, RNA in situ) PMID:11401485; (Pharyngula:Prim-5, RNA in situ) PMID:11401485; 3 more
- sb:cb100: (Gastrula:Shield, RNA in situ); (Gastrula:90%-epiboly, RNA in situ); 4 more
- palm2akap2: (Segmentation:20-25 somites, RNA in situ); (Gastrula:50%-epiboly, RNA in situ); 32 more
- axin2: (Gastrula:Shield, RNA in situ) PMID:15797017
- im:7141130: (Blastula:Oblong, RNA in situ); (Cleavage:64-cell, RNA in situ); 32 more
- ccdc43: (Blastula:1k-cell, RNA in situ); (Blastula:High, RNA in situ); 32 more
- map1lc3b: (Gastrula:90%-epiboly, RNA in situ); (Pharyngula:High-pec, RNA in situ); 9 more
- stam (signal transducing adaptor molecule (SH3 domain and ITAM motif) 1): (Segmentation:20-25 somites, RNA in situ)
- kansl2: (Segmentation:10-13 somites, RNA in situ); (Pharyngula:High-pec, RNA in situ); 32 more
- kat7b: (Gastrula:Germ-ring, RNA in situ); (Cleavage:8-cell, RNA in situ); 32 more
- rpl30: (Segmentation:5-9 somites, RNA in situ); (Pharyngula:High-pec, RNA in situ); 32 more
- im:7153101: (Cleavage:2-cell, RNA in situ); (Pharyngula:Prim-25, RNA in situ); 32 more
- st3gal8: (Larval:Day 5, RNA in situ); (Gastrula:Shield, RNA in situ); 5 more
- kng1 (kininogen 1): (Segmentation:14-19 somites, RNA in situ); (Hatching:Long-pec, RNA in situ); 10 more
- rnd3b: (Gastrula:75%-epiboly, RT-PCR) PMID:20811643
- castor2: (Pharyngula:Prim-25, RNA in situ); (Segmentation:14-19 somites, RNA in situ); 3 more

Identifier: ZFA:0001093
Parent terms: is a independent continuant; is a zebrafish anatomical entity
